Metamorphopsia
Homo sapiens, DisGeNET, all sources

UMLS: C0271185
Class: Sign or Symptom

Score 0.3 or more (6):
ATXN7, TTPA, CLN6, TSEN34, TSEN2, TSEN54

Score 0.1 to 0.3 (10):
- PRPH2 (peripherin 2)
- ABCC6 (ATP binding cassette subfamily C member 6)
- CRX (cone-rod homeobox)
- GNA11 (G protein subunit alpha 11)
- GNAQ (G protein subunit alpha q)
- ENPP1 (ectonucleotide pyrophosphatase/phosphodiesterase 1)
- BEST1 (bestrophin 1)
- BAP1 (BRCA1 associated deubiquitinase 1)
- SF3B1 (splicing factor 3b subunit 1)
- CYSLTR2 (cysteinyl leukotriene receptor 2)

Score below 0.1, mostly text-mined (2):
- NR2E3 (nuclear receptor subfamily 2 group E member 3)
- NAA15 (N-alpha-acetyltransferase 15, NatA auxiliary subunit)
